# MBL fold containing DNA/RNA interacting subfamily

Organism: Homo sapiens
Source: HGNC gene groups

References: PMID:26805042, PMID:34387694.

Members (6):
CPSF2, CPSF3, ELAC1, ELAC2, INTS11, INTS9

Further genes annotated to more specific terms (3):
DCLRE1A, DCLRE1B, DCLRE1C

Identifier: HGNC group 1615
Parent terms: subgroup of Metallo-beta-lactamase fold containing family
Child terms with annotated genes: DNA cross-link repair family (DCLRE1) (3)
